Disease: Down Syndrome
Species: Homo sapiens
Database: DisGeNET, all sources
UMLS: C0013080
Class: Disease or Syndrome

Score 0.3 or more (20):
RCAN1, GATA1, MTHFR, S100B, SLC19A1, SOD1, MIR155, DCR, MIR802, PRDX2, MIR125B2, MIR99A, CXCL8, VIP, PRDX6, CALCA, DYRK1A, GSTM2, NTF3, MIRLET7C

Score 0.1 to 0.3 (20):
RPLP0, ACTB, AFP, APOE, APP, RUNX1, CBS, DSCAM, ERG, ETS2, JAK2, MAPT, MTR, MTRR, PAPPA, RFC1, SIM2, TP53, CRLF2, LOC102724560

Score below 0.1, mostly text-mined (725):
PSEN1, COL6A1, HTC2, TTC3, BDNF, CGA, CGB3, S100A1, TNF, BACE1, POTEF, COL6A2, IL1B, IL6, KCNJ6, CCL4, SOAT1, CCL4L2, CGB5, CGB8, PLAC4, CCL4L1, CASP3, DNMT3B, ETV6,
HLCS, MECP2, PGF, RET, SOD2, OLIG2, BACE2, CRELD1, ABL1, AIRE, CAT, EDNRB, HMGN1, IFNA1, IFNA13, IFNG, IL1A, NEFL, PCNT, SERPINA1, GET1, SYNJ1, DOP1B, MCIDAS, AKT1,
ALB, BACH1, BCHE, BCL2, BHMT, CBR1, CD6, CD19, CD34, CDKN2A, CSF2, ENO2, EZH2, FABP7, FANCB, GAPDH, GART, GFAP, HLA-A, IL10, ITGB2, JAK3, KIT, LAMC2, LEP,
MTHFD1, NFATC1, NGF, NOS3, PCP4, POLB, PRNP, PTCH1, RAB5A, REST, CCL2, SET, SH3BGR, ITSN1, SLC25A1, UBB, VEGFA, XPNPEP1, ADAM12, CHAF1B, PABPC4, TNFRSF10C, SUCLA2, SQSTM1, DICER1,
DNMT3L, PIGP, CHDH, COL18A1, SNX27, HT, MIR1246, APOA1, CCND1, OPN1SW, BCR, CFAP410, CALB2, CD59, CD63, CDA, COMT, CSE1L, CSF3, CSTB, CTNNB1, CTNND1, DBN1, DCK, DHFR,
DLX4, DPYSL2, FLT3, FN1, MTOR, GATA4, GJB2, GRIK1, HMGB1, HMOX1, IFIT3, IFNAR2, IGFBP7, IL1RN, IL2, IL2RA, IL10RB, INHA, ITGA2B, ITGAM, KMT2A, MMP9, MPL, MX1, NCAM2,
NFIA, NFIB, NFIC, NFIX, OXA1L, PRDX1, PFKL, ABCB1, PIK3CD, PKNOX1, PML, RELN, PTGS2, RENBP, RHD, SORL1, SYP, TCN2, TGFB1, TGM2, TNFRSF1A, TP73, TPO, TSHR, TTN,
TWIST1, TYMS, U2AF1, XRCC1, ARHGEF5, PICALM, NAE1, ADIPOQ, BCAR1, ABCG1, TRIB1, DSCR4, IKZF1, USP16, PRDX3, STIP1, IMMT, RASSF1, TARDBP, USP25, NOP53, FAM3B, TREM2, SLC12A5, MYL7,
ERVH48-1, ESCO1, P2RY8, TMX2-CTNND1, H3P7, A1BG, A2M, SERPINA3, ACO1, ACVR1, ADAR, PARP1, PARP4, ADRA1A, ADRA2B, ADRB2, AGA, AGTR1, AHSG, AMPH, ANK1, APEX1, APOA2, APOC2, AQP4,
ARNT, ARSA, STS, ARSD, ASPA, SERPINC1, AZGP1, BAX, BCL2L1, BCL6, BDKRB1, BGN, BLVRA, BMI1, BRS3, BST2, BTG1, C9, CA2, CAMP, CASP1, RUNX1T1, CD247, CD14, CD38,
CDK1, CDK6, CDKN1A, CDKN1B, CDKN1C, CDKN2B, CEBPE, CECR, CENPB, CHAT, CHRNA3, CHRNA4, CHRNA7, CHRNB2, CLU, CCR5, CNR1, COL4A3, COL6A3, COL7A1, COX8A, CP, CPE, CPOX, CPS1,
CPT1B, CR2, CREB1, CRMP1, CRP, CST3, NKX2-5, CYP2B6, CYP17A1, CYP19A1, DBH, DBP, DGCR, DMD, DNAH8, DNASE1, DNMT1, DNMT3A, DPYSL3, DRD4, ATN1, DSG1, E2F1, EDNRA, EEF1A1,
EEF1A2, EGFR, EGR2, EGR3, EIF2B1, ELANE, ELK1, ENG, ENSA, EPAS1, ERBB2, ERCC2, ERCC3, ERF, ESR1, ESR2, FABP3, FABP5, FBN2, FCGR3A, FCGR3B, FEB1, FGFR1, FGFR3, FLNA,
FLT1, FMR1, FYN, GABPA, GAD1, GAP43, GDI2, GH1, GHR, GJA1, GPI, GPR42, GPT, GPX1, GPX3, GSN, GTF2H1, GYPA, GYPB, GYPE, HSD17B10, HAS2, CFH, HINT1, HLA-B,
HLA-DQA1, HNMT, HNRNPA2B1, HP, PRMT2, HSPA4, HSPD1, ICAM1, IDE, IFNAR1, IGH, IL4, IL7, IL15, IL16, IL17A, IDO1, INPP5D, INSL4, IRF1, ISG20, ISL1, ITGAL, KCNA3, KCNE1,
KCNJ15, KISS1, KNG1, KRT8, STMN1, LBP, LBR, LHCGR, LRP2, LTA4H, MAOA, MARK1, MBP, CD46, MDM2, MDM4, MME, MOS, MPO, MRC1, MT2A, MT-ATP6, MT-ND3, MTNR1B, RNR2,
MYD88, MYO9B, NACA, NAIP, NCAM1, NDUFA2, NDUFS3, NDUFV3, NEFH, NFATC2, NFE2L2, NFKB1, NHS, NME1, NME2, NOS2, NPM1, NT5E, NTRK1, NR4A2, OCA2, PAH, PAK1, PAK3, PAX5,
PCYT1A, PDE4B, PDE4C, PDE9A, PDGFB, PDYN, PGD, PIP4K2A, PLG, PLEK, PLTP, PRRX1, POLD1, PON1, POU5F1, PPP2CA, MAPK10, PRL, TMPRSS15, PSD, PSEN2, PSG5, PSMA5, PTH, PTPN4,
PTPN11, PTPRF, PWP2, RAB4A, RARA, RBM4, RBP4, RCN1, RELA, BRD2, RPE65, RPL17, RPS19, RYR2, SETMAR, SFPQ, SRSF6, SH3BGRL, SHBG, SHMT1, SHMT2, SHOX, SIM1, SLC5A3, SLC6A4,
SNAP25, SNCA, FSCN1, SNRNP70, SOX11, SRY, SSTR4, STAT1, STAT3, STATH, HSPA13, CDKL5, SYT1, TBX1, TCP1, TRBV20OR9-2, TEAD4, TERC, TFAM, TFCP2, TFF1, TG, THBS1, TIAM1, TIMP3,
TLR2, TLR4, TNNT2, TPTE, HSP90B1, TRH, TRPM2, TSC2, TTR, TXN, TYRP1, UBE3A, UTRN, UVRAG, VIPR1, BEST1, VPREB1, AVSD1, WT1, XIST, YWHAG, ZFY, ZMYM2, PAX8, USP7,
USP5, NRIP1, GATD3, USP9X, TRRAP, DENR, PDXK, AKR7A2, TP63, VAMP8, TNFSF10, MCM3AP, EIF2B4, EIF2B2, EIF2S2, BCL10, HAP1, MAP3K14, UBA3, LPAR2, IL33R, COX5A, RECQL4, NTN1, ABCG2,
EIF2AK3, ADAMTS1, FXR2, GDF15, APOBEC3B, MATR3, PHYHIP, SCRN1, ZEB2, MAGI2, DNM1L, ACTR2, RCAN2, DCAF7, EFS, TUBB3, RACK1, PEMT, OLFM1, MCRS1, MAD2L2, SLC9A6, CIB1, DPYSL4, MRPL28,
GNLY, AHSA1, SPAG5, MYL12A, KHDRBS1, CXCR6, CHL1, NES, ARPP19, PPARGC1A, SUB1, PRSS21, CKAP4, SDS, STMN2, MMRN1, MCF2L, ICOSLG, SYNM, ANGPTL2, HEY2, TMEM131, MORC3, FAM215A, DAPK2,
NUP62, POC1A, MTHFD1L, CHD5, APPL1, PLA2G2D, CKAP2, B3GAT1, GPR162, CRCP, APEX2, HPGDS, SGSM3, IGHV1-12, REM1, NXT1, LGALS13, CNOT7, GMPPA, ZBTB21, IL22, GMNN, APH1A, COPS4, DCTN4,
HSPA14, NT5C3A, PRRX2, TDP2, CHMP3, RIPPLY3, BRWD1, RBM11, SETD4, RIPK4, C21orf91, RBFOX1, TET2, PGPEP1, STX17, PACC1, STRBP, ENOSF1, KIF21A, SEPTIN11, PARD3, NPDC1, SLC12A9, ACKR3, PLSCR4,
ACTR3B, AICDA, LRRC47, NUFIP2, MRTFA, RNF213, LSM2, PRM3, HPSE2, PRDM16, SAMSN1, NOD2, CPEB1, GORASP1, WNK1, DERL1, TET1, LPAL2, MED25, ARHGAP24, FGFBP2, COL25A1, GLIS2, SLC35D4, BAGE2,
AP5B1, UBXN11, MYL12B, PRRT2, TAF8, AHSA2P, VENTXP1, LYPD4, STRC, TMPRSS6, ARX, TET3, DHFR2, HEPACAM, DSCR9, SLC13A5, TAS2R62P, NANOS3, MIA3, RTL1, MIR145, MIR146A, MIR17, MIR183, MIR191,
MIR199B, MIR30C1, MIR30C2, PSG8, PLF, MIR486-1, POU5F1P3, TMEM72, POU5F1P4, PSG10P, MIR590, CCR2, SOD2-OT1, ZNF587B, MIR1973, FAS-AS1, MIR3196, MIR3197, MTRNR2L12, DSCAM-AS1, RNF103-CHMP3, GATD3B, LINC02605, H3P9, H3P10
